GOMF_INSULIN_RECEPTOR_ACTIVITY
Mus musculus, MSigDB 2026.2.Mm, GO molecular function

insulin receptor activity

Exact source: GO:0005009

Members (9):
Igf1r Insr Insrr Mup1 Mup11 Mup2 Mup3 Mup4 Mup5
